Organism: Homo sapiens
Source: Gene Ontology annotations
Aspect: molecular function
Evidence codes: IBA biological aspect of ancestor; IEA electronic annotation; IGI genetic interaction; TAS traceable author statement

Genes annotated directly (1):
- NGLY1 (N-glycanase 1): enables, IGI with UniProtKB:Q02890 PMID:28826503; TAS; IEA; IBA

GO term: peptide-N4-(N-acetyl-beta-glucosaminyl)asparagine amidase activity
Catalysis of the reaction: 4-N-(N-acetyl-D-glucosaminyl)-protein + H2O = N-acetyl-beta-D-glucosaminylamine + peptide L-aspartate. This reaction is the hydrolysis of an N4-(acetyl-beta-D-glucosaminyl)asparagine residue in which the N-acetyl-D-glucosamine residue may be further glycosylated, to yield a (substituted) N-acetyl-beta-D-glucosaminylamine and the peptide containing an aspartic residue.
Identifier: GO:0000224
Synonyms: PNGase
Parent terms: is a hydrolase activity, acting on carbon-nitrogen (but not peptide) bonds, in linear amides
